RHEB
Homo sapiens, Harmonizome dataset Pathway Commons Protein-Protein Interactions

Ras homolog enriched in brain. This gene is a member of the small GTPase superfamily and encodes a lipid-anchored, cell membrane protein with five repeats of the RAS-related GTP-binding region. This protein is vital in regulation of growth and cell cycle progression due to its role in the insulin/TOR/S6K signaling pathway. The protein has GTPase activity and shuttles between a GDP-bound form and a GTP-bound form, and farnesylation of the protein is required for this activity. Three pseudogenes have been mapped, two on chromosome 10 and one on chromosome 22. [provided by RefSeq, Jul 2008] (NCBI Entrez Gene Database, 6009)

Link: http://www.ncbi.nlm.nih.gov/gene/6009
Set type: interacting protein
Association: protein-protein associations from low-throughput or high-throughput protein-protein interaction data
Measurement: association by data aggregation

Genes (844):
A2M, ABI1, ABR, ACADVL, ACAP2, ACBD5, ACOT11, ACP1, ACSF2, ACSL3, ACSL5, ACTB, ACTN4, ADAM10, ADAP1, ADD1, ADD3, ADRM1, AGK, AGPS, AHNAK, AIDA, AIP, AKT1, AKT1S1,
ALDH1B1, ANAPC7, ANKFY1, ANKRD11, ANXA1, ANXA11, ANXA2, ANXA3, ANXA4, ANXA5, ANXA6, ANXA7, ANXA9, AP1B1, AP1G1, AP1M2, AP1S1, AP2A1, AP2A2, AP2B1, AP2M1, AP3B1, AP3D1, AP3M1, AP3S1,
APOE, APPL2, ARAF, ARAP1, ARAP3, ARCN1, ARF1, ARF3, ARF4, ARF5, ARF6, ARFGEF1, ARFGEF2, ARFRP1, ARHGAP1, ARHGAP17, ARHGAP18, ARHGAP35, ARHGAP8, ARHGEF1, ARHGEF10L, ARHGEF2, ARHGEF26, ARIH2, ARL1,
ARL15, ARL2, ARL5A, ARL6IP1, ARL8A, ARL8B, ASAH1, ASPSCR1, ATG3, ATG5, ATG7, ATM, ATP1A1, ATP6V0C, ATP6V0D1, ATP6V1A, ATP6V1B2, ATP6V1C1, ATP6V1C2, ATP6V1D, ATP6V1E1, ATP6V1G1, ATP6V1H, ATR, B3GAT3,
BAIAP2, BAZ1A, BAZ1B, BCAP29, BCAP31, BCCIP, BCL2, BET1, BIN1, BLOC1S1, BLOC1S2, BLOC1S4, BLOC1S5, BLOC1S6, BNIP1, BNIP3, BNIP3L, BRAF, BZW1, BZW2, CAB39, CACYBP, CADPS2, CALM1, CALR,
CANX, CAPZA1, CAPZB, CASK, CCDC50, CCND1, CD9, CDC23, CDC42, CDC42BPB, CDC42BPG, CDC42SE2, CDC5L, CDH1, CDIPT, CDK1, CDK11A, CDK4, CDK5, CENPV, CFL1, CHD3, CHD4, CHEK1, CHMP1A,
CHMP1B, CHMP2A, CHMP4B, CHMP5, CHMP6, CHP1, CIB1, CISD2, CKAP5, CLASP2, CLCN7, CLIC1, CLN5, CLPB, CLTA, CLTC, CNN2, CNOT9, CNPY3, COG3, COG4, COG5, COMMD3, COPA, COPB1,
COPB2, COPE, COPG1, COPZ1, CPLX1, CPNE1, CPNE3, CPT1A, CREB3, CSE1L, CSNK1A1, CSNK1D, CSNK2A2, CTNNB1, CTNND1, CTSA, CUL3, CUX1, CYFIP1, CYTH1, CYTH2, CYTH3, DCTN2, DCTN3, DEPTOR,
DGKK, DGKQ, DIAPH1, DIDO1, DNM1L, DNM2, DNMBP, DOCK1, DOCK5, DOCK6, DOP1B, DRG1, DST, DSTN, DTNBP1, DTYMK, DUSP23, DUSP3, DYNC1H1, DYNC1I2, DYNC1LI1, DYNC1LI2, DYNLL1, DYNLRB1, E2F1,
ECPAS, ECSIT, EGFR, EHD1, EHD4, EIF1B, EIF2B1, EIF2B2, EIF2B3, EIF2B4, EIF2B5, EIF2D, EIF4E, EIF4EBP1, ELMO3, EPB41L2, EPB41L5, EPCAM, EPHA2, EPHB2, EPS8, EPS8L2, EPS8L3, ERAP1, ERBB3,
ERBIN, ERGIC1, ERGIC2, ERGIC3, ERLIN1, ERLIN2, ESYT1, ETHE1, EXOC1, EXOC2, EXOC3, EXOC4, EXOC5, EXOC6, EXOC7, EXOC8, EXPH5, FANCI, FAR2, FASN, FDFT1, FERMT1, FGD3, FGD4, FIG4,
FKBP8, FLII, FLNB, FLOT1, FNBP1L, FNTA, FRMPD3, G3BP1, G6PD, GAA, GADD45GIP1, GALC, GAPDH, GAPVD1, GBA1, GBF1, GCN1, GDI2, GIGYF2, GLYR1, GM2A, GNA11, GNAI1, GNAI2, GNAI3,
GNAQ, GNAS, GNB1, GNPAT, GOLGA7, GOLIM4, GOLPH3, GOLPH3L, GOLT1B, GOPC, GOSR1, GOSR2, GPRC5A, GRB2, GRIPAP1, GRTP1, GSK3B, GTPBP1, HADHA, HADHB, HAUS1, HAUS3, HAX1, HCFC1, HGS,
HIP1, HIP1R, HLA-A, HLA-B, HLA-C, HLA-H, HOOK1, HOOK2, HRAS, HSD17B4, HSDL2, HSPA1B, HTT, ILK, ILKAP, IPCEF1, IQGAP1, IQGAP2, IQGAP3, IRF9, IST1, ITGA6, ITGB1, ITGB4, ITPK1,
JAK1, KHDRBS1, KIF11, KIF1A, KIF20B, KIF2A, KIF4A, KIF5B, KIFC1, KLC1, KLC2, KLC4, KNTC1, KPNB1, KRAS, LAMP1, LAMP2, LAMTOR3, LANCL1, LBR, LDHA, LEMD3, LGALS3, LGALS4, LGMN,
LGR5, LIN7C, LLGL2, LMO7, LRBA, LRCH4, LRP10, LRPPRC, LRRC59, LSG1, LYN, MAD2L1, MAP1S, MAP2K2, MAP2K3, MAP2K4, MAPK1, MAPK13, MAPK14, MAPK3, MAPK7, MAPK8, MAPK8IP3, MAPKAPK2, MAPKAPK3,
MAPRE1, MARCKSL1, MARK2, MAX, MCM2, MLST8, MOB1B, MON2, MOSPD2, MTOR, MVB12A, MVP, MX1, MYC, MYH14, MYH9, MYO18A, MYO1E, MYO6, MYO7B, MYOF, NAA15, NAAA, NACA, NAGLU,
NAPA, NAPG, NCAM1, NCAPG, NCSTN, NEDD1, NEK6, NEK9, NEU1, NF1, NF2, NIBAN2, NIPSNAP1, NIPSNAP2, NKIRAS2, NRAS, NRBP1, NSDHL, NSF, NSMCE3, NTPCR, NUDC, NUDT4, NUP50, OSBP,
OSBPL10, OSBPL11, OSBPL3, OSBPL8, OXSR1, PACSIN2, PCTP, PCYOX1, PDCD4, PDCD6, PDCD6IP, PDE6D, PDS5A, PDS5B, PDZD8, PFKL, PFKP, PGAM1, PGAM5, PHB1, PHB2, PHGDH, PHLDA2, PHLDA3, PHLDB1,
PICK1, PIGS, PIK3C2B, PIK3R1, PIK3R4, PIN1, PITPNA, PITPNB, PITPNM1, PKM, PKN2, PLA2G4A, PLA2G4B, PLD1, PLEC, PLEK2, PLEKHA1, PLEKHA2, PLEKHA5, PLEKHA7, PLEKHF2, PLEKHG3, PLEKHH1, PLIN3, PLLP,
PLS1, PMF1, POTEE, PPM1A, PPM1B, PPP1CA, PPP1CB, PPP1R7, PPP1R9B, PPP2CA, PPP2R1B, PPP2R2A, PPP4R3A, PPP5C, PPT1, PRAF2, PRKAA1, PRKAB1, PRKAG1, PRKAR2A, PRKCD, PRKDC, PSAP, PSEN1, PSEN2,
PTGES2, PTK2, PTK2B, PTP4A1, PTPN1, PTPN6, PTPN9, RAB10, RAB11A, RAB11B, RAB13, RAB14, RAB17, RAB18, RAB19, RAB1A, RAB1B, RAB20, RAB21, RAB23, RAB25, RAB2A, RAB33B, RAB35, RAB3GAP1,
RAB3GAP2, RAB43, RAB5A, RAB5B, RAB5C, RAB6A, RAB7A, RAB8A, RAB9A, RABAC1, RABEP1, RABL2A, RABL3, RABL6, RAC1, RAC2, RACGAP1, RACK1, RAF1, RALA, RALB, RAN, RANBP1, RANBP17, RANGAP1,
RAP1A, RAP1GDS1, RAP2B, RAPGEF4, RASL11A, RB1, RBX1, REPS1, RHOA, RHOF, RHOG, RHOT1, RHOT2, RIC8A, RIF1, RIMS1, RIN1, RINT1, RMND1, ROCK1, RPGR, RPN1, RPN2, RPS6KA1, RPS6KA3,
RPS6KA4, RPS6KA5, RPS6KB1, RPTOR, RRAS, RRAS2, RSF1, RSU1, RTN3, RUFY1, SACM1L, SAR1A, SARNP, SCAMP1, SCAMP2, SCAMP3, SCAMP4, SCARB2, SCCPDH, SCFD1, SCFD2, SCP2, SCYL1, SDF4, SEC22B,
SEC23A, SEC31A, SEC61A1, SEC61B, SEC61G, SEL1L, SELENBP1, SEPTIN10, SEPTIN11, SEPTIN14, SEPTIN2, SEPTIN7, SEPTIN8, SEPTIN9, SFT2D2, SFT2D3, SFXN1, SGK3, SGPL1, SH2D3A, SH3BP1, SH3GL2, SH3GLB1, SH3GLB2, SHB,
SHD, SIGMAR1, SKP1, SLC25A1, SLC25A24, SLC25A3, SLC25A33, SLC25A5, SLC30A9, SMAD2, SMAD4, SMC1A, SMC2, SMC3, SMC4, SNAP23, SNAP29, SNAPIN, SNF8, SNPH, SNTB2, SNX1, SNX12, SNX13, SNX14,
SNX15, SNX17, SNX2, SNX27, SNX3, SNX4, SNX5, SNX6, SNX7, SNX8, SNX9, SPC25, SPECC1L, SPTAN1, SPTBN1, SQOR, SRP54, SRP72, SRP9, SRPK1, SSRP1, STAG1, STAM, STAMBPL1, STARD10,
STARD5, STARD7, STAT1, STAT3, STAT5A, STAT5B, STAT6, STEAP3, STK38, STK39, STOML2, STX12, STX16, STX17, STX18, STX3, STX4, STX5, STX7, STXBP2, STXBP3, STXBP5, SWAP70, SYK, SYNE2,
SYNJ2BP, TAF1, TAGLN2, TAOK1, TAOK3, TAP1, TAP2, TBC1D1, TBC1D10B, TBC1D15, TBC1D17, TBC1D4, TBC1D9B, TEC, TELO2, TFRC, TGFBRAP1, TJP1, TJP2, TLN1, TLN2, TM9SF1, TMED1, TMED10, TMEM109,
TMEM33, TMOD2, TMOD3, TNFAIP8, TNK1, TOM1, TP53BP2, TPD52, TPD52L2, TPM3, TPT1, TPX2, TRAF2, TRAPPC3, TRAPPC4, TRAPPC5, TRIM24, TRIM28, TRRAP, TSC1, TSC2, TSG101, TSPAN8, TTC19, TTC39B,
TTI1, TUBGCP2, TXLNA, TXLNG, UBC, UBE2N, UCHL3, UCK2, UHRF1, ULK3, UNC93B1, URGCP, USE1, USH1C, USO1, USP8, USP9X, VAC14, VAMP3, VAMP7, VAMP8, VAPA, VAPB, VASP, VAV2,
VIPAS39, VPS11, VPS16, VPS18, VPS25, VPS26A, VPS28, VPS29, VPS33A, VPS33B, VPS35, VPS36, VPS37B, VPS39, VPS45, VPS4A, VPS4B, VPS51, VPS52, VRK1, VSNL1, VTA1, VTI1A, WASF2, WASH2P,
WASHC2A, WASHC4, WASHC5, WASL, WDFY1, WDFY3, WLS, XPO1, XPO4, XPO7, XPOT, YIF1A, YKT6, ZC3H15, ZFPL1, ZFYVE1, ZW10, ZWILCH, ZWINT
